Gene list: map4k4
Species: Homo sapiens
Database: Harmonizome dataset GeneRIF Biological Term Annotations
Description: mitogen-activated protein kinase kinase kinase kinase 4. The protein encoded by this gene is a member of the serine/threonine protein kinase family. This kinase has been shown to specifically activate MAPK8/JNK. The activation of MAPK8 by this kinase is found to be inhibited by the dominant-negative mutants of MAP3K7/TAK1, MAP2K4/MKK4, and MAP2K7/MKK7, which suggests that this kinase may function through the MAP3K7-MAP2K4-MAP2K7 kinase cascade, and mediate the TNF-alpha signaling pathway. Alternatively spliced transcript variants encoding different isoforms have been identified. [provided by RefSeq, Jul 2008] (NCBI Entrez Gene Database, 9448)
Set type: biological term
Association: gene-biological term associations from literature-supported statements describing functions of genes
Measurement: association by literature curation

Genes (5):
- IRS2 (insulin receptor substrate 2)
- SOX2 (SRY-box transcription factor 2)
- TNF (tumor necrosis factor)
- MIR141 (microRNA 141)
- MAP4K4 (mitogen-activated protein kinase kinase kinase kinase 4)
